Set: ESO26
Species: Homo sapiens
Database: Harmonizome dataset COSMIC Cell Line Gene Mutation Profiles
Description: cell line derived from -666 (Catalogue of Somatic Mutations In Cancer)
Set type: cell line
Association: gene-cell line associations by mutation of gene in cell line
Measurement: gene mutation by data aggregation

Genes (373):
ABCA13, ABCA4, ABCC1, ACACB, ACAD10, ACBD4, ACOT7, ACSF3, ACSM2B, ACVR2B, ACYP1, ADAMTSL1, ADAMTSL2, ADAP1, ADCY2, ADCYAP1R1, ADGRA3, ADGRD1, ADGRL3, ADGRV1, ADIPOR1, AHR, ALDH1A3, ANKRD26, ANKRD36C,
ANO7, ANXA11, AQP1, ARHGAP32, ARHGEF33, ARHGEF4, ASCC3, ASPM, ATAD5, ATG16L1, ATP12A, ATP6V0A1, ATXN3, BAHCC1, BCL11A, BCR, BEND6, BOD1L1, BTN1A1, C1QL3, CACNA1S, CAPN10, CATSPERT, CBLN4, CBX1,
CCDC88C, CCKAR, CCSER2, CD180, CD1D, CD226, CDH12, CDH3, CDK13, CDYL2, CEP131, CEP57L1, CLSTN1, CNN1, CNTNAP5, COL20A1, COMMD4, COX5A, CPA3, CPAMD8, CPSF1, CRIPAK, CSMD1, CTNNA1, CTNND2,
CUX2, CYP27C1, CYP7B1, DCLK3, DCP1B, DDX56, DLG2, DNAH1, DNAH2, DNASE1, DOP1B, DSG2, DST, DYNC2H1, EFCAB3, ELAC1, EML6, ENGASE, EPHA7, ERBB4, ETV1, EVC2, EXD3, FAM181B, FARP1,
FARP2, FBRS, FBXO11, FLG2, FLRT2, FLVCR2, FMO4, FRAS1, FREM3, FRG1, FSCN3, FSHR, GALNT14, GDF3, GEN1, GGT2P, GIGYF2, GNAS, GOLGA3, GSG1L, GTPBP2, H2BC1, HAL, HCRTR2, HDAC4,
HEATR5A, HEXD, HGD, HLA-G, HNRNPD, HP1BP3, HRNR, HSPD1, IGF1R, IGSF22, IKZF2, IL23R, IL7, INTS6L, IRS1, IRX1, KANSL1, KCNA10, KCNH1, KCNK18, KHSRP, KIAA1671, KIF16B, KIF4B, KIR3DL1,
KIR3DL2, KIRREL1, KLHL5, KMT2C, KRT35, KRTAP5-1, KRTAP9-1, LAG3, LARP1B, LCE1A, LCNL1, LDLR, LGALS12, LILRA2, LIPC, LMF2, LMTK2, LMX1B, LRRC38, LRRFIP1, LRRTM1, LTBP3, MAN1A2, MAP3K6, MAP4K4,
MC1R, MCM10, MDC1, MEI1, MEPE, MGAM, MIA2, MIEF1, MLIP, MLXIP, MMP16, MPDZ, MPND, MPP4, MRGPRX2, MRM3, MRPS33, MRTFB, MUC12, MUC19, MUC2, MUC4, MXRA5, MYBPC3, MYH11,
MYH8, MYO10, NBEA, NCOA1, NEB, NEDD4, NKIRAS1, NKX2-1, NOL8, NPC1L1, NR4A3, NUAK1, OBSCN, OLFM3, OPRM1, OR10G4, OR10G9, OR2AK2, OR2H1, OR2M5, OR52E6, OR5AS1, OR5D13, OR5D18, OR8H2,
OSBPL7, OVGP1, PAPLN, PCDH11X, PCDHA4, PCDHA5, PCDHA7, PCDHGA9, PDGFRB, PDP1, PDZK1, PEX1, PEX5L, PGAM4, PGAP2, PHF11, PHF24, PI4K2A, PIF1, PIK3CA, PKD1, PKHD1L1, PLD1, PLEKHG1, PLIN3,
PLXNA2, PMFBP1, PML, PNMA8B, PNPT1, POSTN, PPM1B, PRAG1, PRAMEF10, PRDM13, PRDM9, PRRC2A, PTPDC1, PTPN6, PTPRN2, PXDNL, PYGB, RASAL2, RBM15, RBM19, RD3, RDH14, RIC8A, RIMBP2, RORB,
RPAP1, RPS4Y1, RRM2, RSPO3, RYR3, SACK1B, SCGN, SCN10A, SCN9A, SCRN1, SDK1, SEC14L5, SELENBP1, SEMA3A, SENP6, SGCE, SGSM1, SH3YL1, SHARPIN, SIPA1, SKA3, SLC25A39, SLC35F4, SLC45A1, SLC6A2,
SLCO1C1, SLIT2, SLITRK2, SMAD4, SMARCAD1, SMO, SNAI1, SNURF, SPAG5, SPARCL1, SPDYE1, SPPL2A, SPTA1, SPTBN5, SRRM2, STIM1, SWAP70, TAAR6, TBCEL, TBPL2, TBX3, TBX6, TBXT, TCEAL5, TDRD1,
TECPR2, TET2, THAP10, THSD7B, TLCD5, TLR4, TMC4, TMEM52B, TP53, TREM1, TRIM40, TRIM64B, TRMT13, TRPV5, TTC14, TTC9B, TTN, TULP4, TXNDC12, UBASH3B, UBQLN3, UGDH, UGGT1, UNC5D, UNC80,
USH2A, USP29, USP32, USP35, VCPKMT, VIPR2, VOPP1, VWF, WASF2, WDHD1, WWTR1, ZAP70, ZBTB1, ZBTB39, ZC3H14, ZCCHC4, ZFPM2, ZNF311, ZNF345, ZNF687, ZNF813, ZSCAN10, ZSCAN5C
